Organism: Homo sapiens
Source: miEAA, NPInter mature

microRNAs (30):
hsa-miR-103a-2-5p, hsa-miR-106b-3p, hsa-miR-134-5p, hsa-miR-135b-5p, hsa-miR-199a-5p, hsa-miR-199b-5p, hsa-miR-223-3p, hsa-miR-296-3p, hsa-miR-302a-3p, hsa-miR-302b-3p, hsa-miR-302d-3p, hsa-miR-302e, hsa-miR-3129-5p, hsa-miR-3184-3p, hsa-miR-34a-3p, hsa-miR-34c-5p, hsa-miR-372-3p, hsa-miR-373-3p, hsa-miR-423-5p, hsa-miR-449a, hsa-miR-449b-3p, hsa-miR-520a-5p, hsa-miR-520b-3p, hsa-miR-520c-3p, hsa-miR-520d-5p,
hsa-miR-520e-3p, hsa-miR-542-3p, hsa-miR-6835-3p, hsa-miR-758-3p, hsa-miR-874-3p

microRNA set: MIR4732
